Golgi medial cisterna membrane
Drosophila melanogaster, Gene Ontology annotations

The lipid bilayer surrounding any of the thin, flattened compartments that form the medial portion of the Golgi complex.

Identifier: GO:1990675
Synonyms: Golgi apparatus medial cisterna membrane; medial-Golgi cisterna membrane
Parent terms: is a Golgi cisterna membrane; part of Golgi medial cisterna
Aspect: cellular component
Evidence codes: IDA direct assay

Genes annotated directly (1):
- Mgat1 (Mannosyl (alpha-1,3-)-glycoprotein beta-1,2-N-acetylglucosaminyltransferase): located in, IDA PMID:22251795
